Organism: Mus musculus
Source: miEAA, miRWalk GO mature

microRNAs (11):
mmu-miR-136-5p, mmu-let-7b-5p, mmu-miR-297a-5p, mmu-miR-17-5p, mmu-miR-103-3p, mmu-miR-340-5p, mmu-miR-19b-3p, mmu-miR-34a-5p, mmu-miR-107-3p, mmu-miR-301b-3p, mmu-miR-16-5p

microRNA set: GO0050998 nitric oxide synthase binding
